# UGCUAAG

Organism: Homo sapiens
Source: miEAA, miRBase Seed family mature

microRNAs (1):
- hsa-miR-4639-5p
